elongated monoseptate vegetative cell
Schizosaccharomyces pombe, PomBase single-locus phenotype annotations

A cell phenotype in which a cell contains one septum, is longer than normal, and has a greater length:diameter ratio than normal.

Identifier: FYPO:0004979
Synonyms: elongated monoseptate cell during vegetative growth; long monoseptate cell
Parent terms: is a elongated septated vegetative cell
Child terms with annotated genes: inviable elongated mononucleate monoseptate vegetative cell (6)

Genes whose perturbation gives this phenotype (2):
- alp4 (gamma tubulin complex GCP2 subunit Alp4): alp4+ (wild_type, Overexpression, microscopy) PMID:16611237; alp4-C(566-784) (partial_amino_acid_deletion, Overexpression, microscopy) PMID:16611237; alp4-N(1-566) (partial_amino_acid_deletion, Overexpression, microscopy) PMID:16611237
- alp6 (gamma tubulin complex GCP3 subunit Alp6): alp6+ (wild_type, Overexpression, microscopy) PMID:16611237

Further genes annotated to more specific terms (6):
tbf1, toe3, dad5, nuc2, SPOM_SPAC11D3.06, prp16
